microRNA set: negative regulation of transcription from RNA polymerase II promoter involved in smooth muscle cell differentiation (GO:2000820)
Species: Rattus norvegicus
Database: miEAA, GO Annotations indirect mature

microRNAs (1):
- rno-miR-132-3p
